Transcription factor: ase (asense)
Organism: Drosophila melanogaster
Source: TFLink, small-scale evidence

Targets (1):
- ase (asense): electrophoretic mobility shift assay [REDfly]; PMID 8565819, 20965965
